TRAM1L1 (Homo sapiens): relations recorded in curated interaction databases

TRAM1L1 interacts with ASGR2 (IntAct/BioGRID) [PMID 32296183]; BDKRB1 (IntAct/BioGRID) [PMID 28298427]; BSCL2 (IntAct/BioGRID) [PMID 32296183]; CD53 (IntAct/BioGRID) [PMID 32296183]; CD79A (IntAct/BioGRID) [PMID 32296183]; CD99L2 (IntAct/BioGRID) [PMID 32296183]; CLEC1A (IntAct/BioGRID) [PMID 32296183]; CLSTN3 (IntAct/BioGRID) [PMID 32296183]; CREB3 (BioGRID) [PMID 21516116]; CREB3L1 (IntAct/BioGRID) [PMID 32296183]; CYBC1 (IntAct/BioGRID) [PMID 32296183]; ERGIC3 (IntAct/BioGRID) [PMID 32296183]; EVI2B (IntAct/BioGRID) [PMID 32296183]; FAM209A (IntAct/BioGRID) [PMID 32296183]; FKBP7 (IntAct/BioGRID) [PMID 32296183]; GPX8 (IntAct/BioGRID) [PMID 32296183]; HTR2B (IntAct/BioGRID) [PMID 28298427]; LMNA (BioGRID) [PMID 24623722]; LRRC59 (IntAct/BioGRID) [PMID 32296183]; MFF (IntAct/BioGRID) [PMID 32296183]; MUC1 (IntAct/BioGRID) [PMID 32296183]; PLEKHF2 (IntAct/BioGRID) [PMID 32296183]; PLEKHO1 (IntAct/BioGRID) [PMID 32296183]; PLPP2 (IntAct/BioGRID) [PMID 32296183]; SAR1A (IntAct/BioGRID) [PMID 32296183].
TRAM1L1 interacts with TMED8 (IntAct/BioGRID) [PMID 32296183]; TMEM52B (IntAct/BioGRID) [PMID 32296183]; TMEM79 (IntAct/BioGRID) [PMID 32296183]; TMX2 (IntAct/BioGRID) [PMID 32296183].